# Ankylosing spondylitis

Organism: Homo sapiens
Source: Enrichr library PheWeb 2019
Set type: genes mapped to variants associated with a trait
Resource: http://pheweb.sph.umich.edu/

Genes (18):
- VEZT (vezatin, adherens junctions transmembrane protein)
- FAIM (Fas apoptotic inhibitory molecule)
- HLA-C (major histocompatibility complex, class I, C)
- STOX1 (storkhead box 1)
- NEK7 (NIMA related kinase 7)
- IL6ST (interleukin 6 cytokine family signal transducer)
- MUC22 (mucin 22)
- STAG1 (STAG1 cohesin complex component)
- MICB (MHC class I polypeptide-related sequence B)
- HLA-B (major histocompatibility complex, class I, B)
- CCDC88C (coiled-coil and HOOK domain protein 88C)
- CPEB3 (cytoplasmic polyadenylation element binding protein 3)
- CHD1 (chromodomain helicase DNA binding protein 1)
- SLC35G2 (solute carrier family 35 member G2)
- TCF4 (transcription factor 4)
- MICA (MHC class I polypeptide-related sequence A)
- HCG27 (HLA complex group 27)
- POU5F1 (POU class 5 homeobox 1)
